# ZBTB16

Organism: Homo sapiens
Source: miEAA, TransmiR Transcription factors precursor

microRNAs (37):
- hsa-mir-10392
- hsa-mir-10396a
- hsa-mir-1233-2
- hsa-mir-1255b-2
- hsa-mir-1271
- hsa-mir-146a
- hsa-mir-21
- hsa-mir-221
- hsa-mir-222
- hsa-mir-301a
- hsa-mir-30c-1
- hsa-mir-30e
- hsa-mir-3130-2
- hsa-mir-3162
- hsa-mir-32
- hsa-mir-3648-2
- hsa-mir-3678
- hsa-mir-3940
- hsa-mir-3944
- hsa-mir-4438
- hsa-mir-4470
- hsa-mir-4479
- hsa-mir-4485
- hsa-mir-4523
- hsa-mir-454
- hsa-mir-4642
- hsa-mir-4655
- hsa-mir-4748
- hsa-mir-5706
- hsa-mir-638
- hsa-mir-6785
- hsa-mir-6793
- hsa-mir-6797
- hsa-mir-6857
- hsa-mir-7-1
- hsa-mir-7111
- hsa-mir-933
